Organism: Homo sapiens
Source: miEAA, GO Annotations indirect mature

microRNAs (23):
hsa-let-7e-5p, hsa-miR-1-3p, hsa-miR-15a-5p, hsa-miR-15b-5p, hsa-miR-16-5p, hsa-miR-181a-5p, hsa-miR-195-5p, hsa-miR-19a-3p, hsa-miR-19b-3p, hsa-miR-206, hsa-miR-339-5p, hsa-miR-3664-3p, hsa-miR-375-3p, hsa-miR-4433a-3p, hsa-miR-4711-3p, hsa-miR-4768-3p, hsa-miR-484, hsa-miR-548av-3p, hsa-miR-548g-3p, hsa-miR-670-3p, hsa-miR-6740-3p, hsa-miR-6867-5p, hsa-miR-892a

microRNA set: D-gluconate catabolic process (GO:0046177)
